Disease: Weak cry
Species: Homo sapiens
Database: DisGeNET, all sources
UMLS: C0234860
Class: Finding

Score 0.1 to 0.3 (42):
- ACTA1 (actin alpha 1, skeletal muscle)
- CHAT (choline O-acetyltransferase)
- CHRNA1 (cholinergic receptor nicotinic alpha 1 subunit)
- CHRNE (cholinergic receptor nicotinic epsilon subunit)
- COL13A1 (collagen type XIII alpha 1 chain)
- CRYAB (crystallin alpha B)
- FKTN (fukutin)
- GFPT1 (glutamine--fructose-6-phosphate transaminase 1)
- IGHMBP2 (immunoglobulin mu DNA binding protein 2)
- ITGA7 (integrin subunit alpha 7)
- KCNMA1 (potassium calcium-activated channel subfamily M alpha 1)
- LAMA2 (laminin subunit alpha 2)
- LAMA3 (laminin subunit alpha 3)
- LAMB2 (laminin subunit beta 2)
- MYH7 (myosin heavy chain 7)
- MYL2 (myosin light chain 2)
- MYO9A (myosin IXA)
- OPA1 (OPA1 mitochondrial dynamin like GTPase)
- EXOSC9 (exosome component 9)
- RYR1 (ryanodine receptor 1)
- SLC18A3 (solute carrier family 18 member A3)
- SLC25A1 (solute carrier family 25 member 1)
- SNAP25 (synaptosome associated protein 25)
- VAMP1 (vesicle associated membrane protein 1)
- TPM2 (tropomyosin 2)
- TPM3 (tropomyosin 3)
- COLQ (collagen like tail subunit of asymmetric acetylcholinesterase)
- HACD1 (3-hydroxyacyl-CoA dehydratase 1)
- TRIP4 (thyroid hormone receptor interactor 4)
- SPECC1L (sperm antigen with calponin homology and coiled-coil domains 1 like)
- NIPBL (NIPBL cohesin loading factor)
- MAP3K20 (mitogen-activated protein kinase kinase kinase 20)
- COQ9 (coenzyme Q9)
- SELENON (selenoprotein N)
- SLC5A7 (solute carrier family 5 member 7)
- NSD1 (nuclear receptor binding SET domain protein 1)
- SYT2 (synaptotagmin 2)
- VPS13B (vacuolar protein sorting 13 homolog B)
- EBF3 (EBF transcription factor 3)
- UNC80 (unc-80 subunit of NALCN channel complex)
- AGRN (agrin)
- KCNMA1-AS1 (KCNMA1 antisense RNA 1)
